Relations of Homo sapiens PMFBP1 in curated interaction databases, through Pathway Commons

PMFBP1 interacts with AAMP (IntAct/BioGRID) [PMID 27173435]; CAMK2A (BioGRID) [PMID 33961781]; CHMP4B (BioGRID) [PMID 31586073]; CLTCL1 (BioGRID) [PMID 33961781]; MKLN1 (IntAct/BioGRID) [PMID 27173435]; MMADHC (IntAct/BioGRID) [PMID 27173435]; RPL15 (IntAct/BioGRID) [PMID 30021884]; SLC25A5 (IntAct/BioGRID) [PMID 30021884]; TACC1 (BioGRID) [PMID 33961781].